Hyperesthesia
Homo sapiens, Harmonizome dataset CTD Gene-Disease Associations

Link: http://ctdbase.org/detail.go?type=disease&acc=MESH:D006941
Set type: disease
Association: gene-disease associations by manual literature curation
Measurement: association by literature curation

Genes (32):
CASP3, CYP2A6, SOD2, CASP1, MAPK3, STAR, LPL, TP53, CAT, BAX, THRB, CA2, MAOA, CRYAB, CYCS, ESR1, GPT, MAPK1, CYP1A2, CASP9, FOS, GSR, FASLG, TH, TAC1,
CYP2E1, CYP2B6, DRD2, UGT1A1, KLF4, BDNF, AR
